# nucleate erythrocyte

Organism: Danio rerio
Source: ZFIN single-gene phenotypes, by affected structure or process
Aspect: zebrafish anatomy

An erythrocyte having a nucleus.

Genes whose perturbation gives this phenotype (236):
- rpl5a: (decreased amount) AB + MO1-rpl5a ZDB-PUB-160311-5
- tert: (decreased amount) WT + MO1-tert ZDB-PUB-081022-9; (immature) la781Tg + MO1-tert ZDB-PUB-081022-9; (decreased amount) la781Tg + MO1-tert ZDB-PUB-081022-9
- pank2: (spatial pattern) sd2Tg; y1Tg + MO1-pank2 ZDB-PUB-151019-5; (shape) sd2Tg; y1Tg + MO1-pank2 ZDB-PUB-151019-5
- nop10: (decreased amount) nop10<hi2578Tg/hi2578Tg> ZDB-PUB-110920-38
- birc5b: (decreased amount) WT + MO1-birc5b ZDB-PUB-090330-14
- rbpms: (decreased amount) WT + MO1-rbpms ZDB-PUB-161227-7
- csrnp1b: (decreased amount) AB/TU + MO1-csrnp1b ZDB-PUB-130125-16
- fech (ferrochelatase): (increased fluorescence) WT + MO1-fech ZDB-PUB-050825-2; (hemoglobin complex composition) WT + MO1-fech ZDB-PUB-090807-19; (autofluorescence) WT + MO1-fech ZDB-PUB-050825-2
- taf3 (TAF3 RNA polymerase II, TATA box binding protein (TBP)-associated facto): (absent) sd2Tg + MO1-taf3 ZDB-PUB-090929-8
- clpxb: (cytoplasm decreased size) clpxb<sa38141/sa38141>; cz3325Tg ZDB-PUB-211216-19; (hemoglobin complex decreased amount) clpxb<sa38141/sa38141> ZDB-PUB-211216-19; (nucleus ratio nucleate erythrocyte cytoplasm) clpxb<sa38141/sa38141>; cz3325Tg ZDB-PUB-211216-19; 3 more
- camk4: (decreased amount) WT + MO1-camk4 ZDB-PUB-140513-54
- unm_te264: (decreased amount) unm_te264<te264/te264> ZDB-PUB-970210-27; (low saturation) unm_te264<te264/te264> ZDB-PUB-970210-27
- coasy: (decreased amount) sd2Tg; y1Tg + MO1-coasy ZDB-PUB-161129-5
- rpl35a: (decreased amount) WT + MO1-rpl35a ZDB-PUB-140317-34; (decreased amount) WT + MO1-rpl35a ZDB-PUB-080728-15; (decreased amount) WT + MO1-rpl35a + MO4-tp53 ZDB-PUB-140317-34
- ezh2: (decreased amount) ezh2<sa1199/sa1199> ZDB-PUB-180223-19
- rad51: (increased size) rad51<sa23805/sa23805> ZDB-PUB-170518-5
- sf3b1: (decreased amount) WT + MO2-sf3b1 ZDB-PUB-160605-2; (decreased amount) sf3b1<hi3394aTg/hi3394aTg> ZDB-PUB-160605-2; (decreased amount) sf3b1<hi3394aTg/hi3394aTg> ZDB-PUB-190714-3; 1 more
- cul4a (cullin 4A): (absent) cul4a<zf3203/zf3203> ZDB-PUB-190519-3; (hemoglobin complex absent) WT + MO2-cul4a ZDB-PUB-190519-3; (hemoglobin complex decreased distribution) cul4a<zf3203/zf3203> ZDB-PUB-190519-3; 1 more
- pink1: (increased amount) WT + MO5-pink1 ZDB-PUB-130313-12
- marchf2: (decreased amount) WT + MO1-marchf2 ZDB-PUB-110524-32
- runx1: (decreased amount) runx1<hg96/hg96>; la2Tg/la2Tg; sd2Tg/sd2Tg ZDB-PUB-210908-15
- enpp2: (mislocalised) AB + MO5-enpp2 ZDB-PUB-121102-39; (decreased amount) AB + MO5-enpp2 ZDB-PUB-121102-39
- gata2a: (accumulation head) gata2a<um27/um27>; sd2Tg; zf72Tg ZDB-PUB-150312-5; (accumulation trunk) gata2a<um27/um27> ZDB-PUB-150312-5
- gfi1aa (growth factor independent 1A transcription repressor a): (morphology) gfi1aa<qmc551Gt/qmc551Gt> ZDB-PUB-181013-3
- rasip1: (mislocalised) s843Tg; sd2Tg + MO1-rasip1 + MO4-tp53 ZDB-PUB-130807-5; (mislocalised) s843Tg; sd2Tg + MO2-rasip1 + MO4-tp53 ZDB-PUB-130807-5
- jupa: (decreased amount) AB + MO1-jupa ZDB-PUB-090106-12
- kras: (mislocalised) WT + MO2-kras ZDB-PUB-080825-27; (mislocalised) WT + MO1-kras ZDB-PUB-080825-27
- slc25a37 (solute carrier family 25 member 37): (decreased amount) slc25a37<tq223/tq223> ZDB-PUB-970210-27; (absent) slc25a37<t23027/t23027> ZDB-PUB-060313-13; (decreased amount) slc25a37<tg280a/tg280a> ZDB-PUB-970210-27; 11 more
- jak2a: (decreased amount) la781Tg + MO1-jak2a ZDB-PUB-070625-7; (decreased amount) la781Tg + MO1-jak2a + MO2-jak2a ZDB-PUB-070625-7; (decreased amount) la781Tg + MO2-jak2a ZDB-PUB-070625-7
- pdcd2: (accumulation intermediate cell mass of mesoderm) sd2Tg + MO2-pdcd2 ZDB-PUB-120718-38; (accumulation common cardinal vein) sd2Tg + MO2-pdcd2 ZDB-PUB-120718-38; (immature) sd2Tg + MO2-pdcd2 ZDB-PUB-120718-38
- pttg1ipb: (decreased amount) WT + MO1-pttg1ipb ZDB-PUB-110524-32
- linc-tr: (radius) WT + MO2-linc-tr ZDB-PUB-140410-20
- osm: (decreased amount) cz3325Tg + MO1-osm ZDB-PUB-250124-5; (decreased amount) sd2Tg + MO1-osm ZDB-PUB-250124-5
- tet2: (ribosome increased amount) tet2<zdf20/zdf20> ZDB-PUB-141217-4
- birc5a (baculoviral IAP repeat containing 5a): (decreased amount) WT + MO1-birc5a ZDB-PUB-090330-14
- max: (decreased amount) WT + MO1-max ZDB-PUB-110524-32
- pard3ab: (increased accumulation pericardium) s843Tg; sd2Tg + MO1-pard3ab ZDB-PUB-170810-5
- osmr: (decreased amount) s843Tg; sd2Tg + MO1-osmr ZDB-PUB-180522-1; (decreased amount) cz3325Tg + MO1-osmr ZDB-PUB-250124-5
- cdh5: (decreased amount) WT + MO2-cdh5 ZDB-PUB-150920-6; (decreased amount) cdh5<bw306/bw306> ZDB-PUB-150920-6
- pld1a: (decreased amount) WT + MO2-pld1a ZDB-PUB-090429-1
- dnmt1: (decreased distribution) dnmt1<rj794/rj794> (TU) ZDB-PUB-150418-1
- sti: (decreased amount) sti<m232/m232> (AB) ZDB-PUB-970210-26; (immature) sti<m232/m232> (AB) ZDB-PUB-970210-26; (spherical) sti<m232/m232> (AB) ZDB-PUB-970210-26
- unm_m594: (decreased amount) unm_m594<m594/m594> (AB) ZDB-PUB-970210-26
- isca1: (hemoglobin complex composition) WT + MO1-isca1 ZDB-PUB-090807-19; (decreased amount) WT + MO1-isca1 ZDB-PUB-090807-19
- snx3: (decreased amount) AB + MO1-snx3 ZDB-PUB-130221-1; (decreased amount) cz3325Tg + MO2-snx3 ZDB-PUB-130221-1; (decreased amount) AB + MO2-snx3 ZDB-PUB-130221-1
- zrsr2: (decreased amount) zrsr2<hg129/hg129> (NHGRI-1) ZDB-PUB-220924-21
- stat5a: (decreased amount) WT + MO1-stat5a + MO2-stat5a ZDB-PUB-070629-22
- drc9: (decreased amount) WT + MO1-drc9 ZDB-PUB-140513-54
- pbx1a: (decreased amount) WT + MO3-pbx1a ZDB-PUB-101108-31
- slc22a5: (decreased amount) WT + MO1-slc22a5 ZDB-PUB-090807-19; (hemoglobin complex composition) WT + MO1-slc22a5 ZDB-PUB-090807-19
- slc40a1: (decreased amount) slc40a1<tp85c/tp85c> ZDB-PUB-000309-34; (immature) slc40a1<tp85c/tp85c> ZDB-PUB-000309-34; (shape) slc40a1<tp85c/tp85c> ZDB-PUB-000309-34; 6 more
- lrrc10: (decreased fluid flow) AB + MO1-lrrc10 ZDB-PUB-070711-20
- smim1: (decreased amount) WT + MO1-smim1 ZDB-PUB-130416-27
- epb41b: (spherical) epb41b<tm303c/tm303c> (AB) ZDB-PUB-021029-1; (binucleate) epb41b<tm303c/tm303c> (AB) ZDB-PUB-021029-1; (decreased amount) epb41b<tu275/tu275> ZDB-PUB-970210-27; 14 more
- eif1axb: (decreased amount) AB/C32 + MO1-eif1axb ZDB-PUB-150529-4
- zfpm1: (decreased amount) WT + MO1-zfpm1 ZDB-PUB-051207-11
- fam76b: (hemoglobin decreased amount) fam76b<zf4124/zf4124> (TU) ZDB-PUB-231015-70; (decreased distribution) fam76b<zf4124/zf4124> (TU) ZDB-PUB-231015-70
- ncor2: (decreased amount) WT + MO1-ncor2 ZDB-PUB-110524-32
- rplp2b: (decreased amount) WT + MO1-rplp2b ZDB-PUB-080728-15
- hoxd4a: (decreased amount) WT + MO1-hoxd4a ZDB-PUB-200422-148; (decreased amount) WT + MO2-hoxd4a ZDB-PUB-200422-148; (decreased amount) hoxd4a<zf3363/zf3363> + MO1-hoxd4a ZDB-PUB-200422-148
- sfxn1: (nucleus increased ratio nucleate erythrocyte cytoplasm) AB + MO1-sfxn1 ZDB-PUB-210202-26; (nucleus increased ratio nucleate erythrocyte cytoplasm) sfxn1<hzu201/hzu201> (AB) ZDB-PUB-210202-26; (increased distribution) sfxn1<hzu201/hzu201> (AB) ZDB-PUB-210202-26; 7 more
- vhl: (increased amount) vhl<ihb2015001/ihb2015001> ZDB-PUB-150717-7; (increased amount) vhl<hu2081/+>; vhl<hu2117/+> ZDB-PUB-090324-15; (optical quality) vhl<hu2081/+>; vhl<hu2117/+> ZDB-PUB-090324-15
- ppox: (mislocalised) ppox<tia048/tia048> (TU) ZDB-PUB-080616-23; (autofluorescence) WT + MO1-ppox + MO2-ppox ZDB-PUB-080616-23; (low saturation) ppox<t23572/t23572> (TU) ZDB-PUB-080616-23; 1 more
- cdx4: (decreased amount) cdx4<tv205c/tv205c> ZDB-PUB-140116-6
- tfpi2: (hemoglobin complex decreased amount) WT + MO1-tfpi2 ZDB-PUB-141217-21; (hemoglobin complex decreased amount) WT + MO1-tfpi2 + MO2-tfpi2 ZDB-PUB-141217-21; (hemoglobin complex decreased amount) WT + MO2-tfpi2 ZDB-PUB-141217-21
- hsd17b4: (decreased amount) ko05Tg + MO1-hsd17b4 ZDB-PUB-160812-13
- smarca5: (increased amount) smarca5<zko1049a/zko1049a> ZDB-PUB-211027-6; (mitochondrial crista damaged) smarca5<zko1049a/zko1049a> ZDB-PUB-211027-6; (apoptotic process increased rate) smarca5<zko1049a/zko1049a>; sd2Tg/sd2Tg ZDB-PUB-211027-6; 7 more
- mre11a: (chromosome, telomeric region decreased length) cz3325Tg + CRISPR3-mre11a ZDB-PUB-220303-31
- kitb: (decreased amount) s843Tg; sd2Tg + MO1-kitb ZDB-PUB-180522-1
- tbr: (decreased amount) tbr<ty118b/ty118b> ZDB-PUB-970210-27
- pycard: (increased amount) cz3325Tg + MO4-pycard ZDB-PUB-190609-2
- hsp70l: (decreased amount) WT + MO1-hsp70l ZDB-PUB-140513-54
- epor: (decreased amount) li1Tg + CRISPR1-epor ZDB-PUB-171206-3; (decreased amount) li1Tg + MO1-epor ZDB-PUB-171206-3; (decreased amount) WT + MO1-epor + MO2-epor ZDB-PUB-070629-22
- dkc1: (decreased amount) WT + MO1-dkc1 ZDB-PUB-120203-6
- trim2a: (decreased amount) y1Tg + MO1-trim2a ZDB-PUB-121019-43; (decreased amount) y1Tg + MO2-trim2a ZDB-PUB-121019-43
- klf9: (nucleus size) WT + MO1-klf9 ZDB-PUB-171004-6; (decreased amount) WT + MO1-klf9 ZDB-PUB-171004-6
- ncoa4: (decreased amount) cz3325Tg + MO1-ncoa4 ZDB-PUB-151006-7; (decreased amount) cz3325Tg + MO2-ncoa4 ZDB-PUB-151006-7; (hemoglobin complex decreased amount) cz3325Tg + MO2-ncoa4 ZDB-PUB-151006-7; 1 more
- lmo4la: (decreased amount) WT + MO1-lmo4a ZDB-PUB-061205-1
- rpl35: (decreased amount) WT + MO1-rpl35 ZDB-PUB-080728-15; (decreased amount) WT + MO1-rpl35 + MO4-tp53 ZDB-PUB-140317-34
- atp5if1a (ATP synthase inhibitory factor subunit 1a): (hemoglobin complex decreased amount) atp5if1a<tq209/tq209> (AB) ZDB-PUB-121121-38; (hemoglobin complex decreased amount) WT + MO1-atp5if1a + MO2-atp5if1a ZDB-PUB-121121-38; (low saturation) atp5if1a<tq209/tq209> ZDB-PUB-970210-27; 1 more
- tmprss6: (hemoglobin complex decreased amount) WT + MO1-tmprss6 ZDB-PUB-110207-19
- plcg1: (decreased amount) WT + MO3-plcg1 ZDB-PUB-070303-26
- emilin1a: (decreased amount) WT + MO1-emilin1a ZDB-PUB-110524-32
- racgap1: (nucleus increased amount) racgap1<ta52a/ta52a> ZDB-PUB-160625-7; (mitotic cell cycle increased duration) racgap1<ta52a/ta52a> ZDB-PUB-160625-7; (decreased amount) racgap1<ta52a/ta52a> ZDB-PUB-160625-7; 1 more
- rpl18: (decreased amount) rpl18<zf3219/+> (TU) ZDB-PUB-200222-2; (decreased amount) rpl18<zf3219/zf3219> (TU) ZDB-PUB-200222-2
- arrb1: (decreased amount) WT + MO1-arrb1 ZDB-PUB-091120-6
- sptb: (teardrop-shaped) sptb<tb237/tb237> ZDB-PUB-001107-2; (shape) sptb<tb237/tb237> ZDB-PUB-001107-2; (absent) sptb<tb237/tb237> ZDB-PUB-970210-27; 6 more
- flvcr1: (decreased amount) WT + MO1-flvcr1 ZDB-PUB-150325-14; (decreased amount) sd2Tg + MO3-flvcr1 ZDB-PUB-150325-14
- ccm2: (accumulation caudal vein plexus) sd2Tg; y1Tg + CRISPR1-ccm2 + CRISPR2-ccm2 + CRISPR3-ccm2 + CRISPR4-ccm2 ZDB-PUB-210521-4; (accumulation brain vasculature) y1Tg + CRISPR1-ccm2 + CRISPR2-ccm2 + CRISPR3-ccm2 + CRISPR4-ccm2 ZDB-PUB-210521-4
- atrx: (shape) atrx<zdf36/zdf36>; la781Tg ZDB-PUB-190411-8
- cdk9: (decreased amount) WT + MO1-cdk9 ZDB-PUB-061205-1
- alas1: (heme increased amount) alas1<sm350/sm350>; sd2Tg ZDB-PUB-180630-3
- rad51c: (decreased amount) rad51c<hg65/hg65> (NHGRI-1) ZDB-PUB-220107-15
- rigi: (decreased amount) AB + MO2-rigi ZDB-PUB-220520-14; (decreased distribution) AB + MO2-rigi ZDB-PUB-220520-14
- sufu: (decreased amount) WT + MO5-sufu ZDB-PUB-110524-32
- lpar3: (absent) WT + MO2-lpar3 ZDB-PUB-110920-28; (absent) WT + MO3-lpar3 ZDB-PUB-110920-28; (mislocalised) AB + MO2-lpar3 ZDB-PUB-121102-39; 1 more
- g6pd: (decreased amount) WT + MO1-g6pd + MO2-g6pd ZDB-PUB-130429-3
- zin: (low saturation) zin<te207/te207> ZDB-PUB-970210-27; (increased size) zin<te207/te207> ZDB-PUB-970210-27; (decreased amount) zin<te207/te207> ZDB-PUB-970210-27
- clpxa: (decreased amount) cz3325Tg + MO2-clpxa ZDB-PUB-150511-1; (decreased amount) cz3325Tg + MO1-clpxa ZDB-PUB-150511-1; (decreased amount) AB + MO2-clpxa ZDB-PUB-150511-1; 1 more
- urod (uroporphyrinogen decarboxylase): (fluorescence) WT + CRISPR1-urod ZDB-PUB-150311-7; (autofluorescence) WT + MO2-urod ZDB-PUB-050825-2; (fluorescence) WT + MO1-urod + MO4-tp53 ZDB-PUB-070614-15; 2 more
- opa1: (accumulation heart) AB + MO1-opa1 ZDB-PUB-130408-11; (accumulation heart) AB + MO2-opa1 ZDB-PUB-130408-11
- glrx3: (hemoglobin complex decreased amount) WT + MO1-glrx3 ZDB-PUB-130502-15
- tmem88a: (decreased amount) y1Tg + MO1-tmem88a ZDB-PUB-121019-43; (decreased amount) y1Tg + MO2-tmem88a ZDB-PUB-121019-43
- pdzk1ip1: (decreased amount) WT + MO1-pdzk1ip1 ZDB-PUB-110524-32
- drll.3: (decreased amount) AB + MO1-drll.3 ZDB-PUB-140724-10
- tbx16: (decreased amount) tbx16<b104/b104> ZDB-PUB-130909-3
- mta3: (absent) WT + MO1-mta3 ZDB-PUB-091101-28
- ufl1 (UFM1-specific ligase 1): (chromosome, telomeric region decreased length) cz3325Tg + CRISPR1-ufl1 ZDB-PUB-220303-31
- unm_m547: (decreased amount) unm_m547<m547/m547> (AB) ZDB-PUB-970210-26
- sfxn4 (sideroflexin 4): (nucleus increased size) WT + MO1-sfxn4 ZDB-PUB-131018-1; (decreased amount) cz3325Tg + MO2-sfxn4 ZDB-PUB-131018-1; (decreased amount) cz3325Tg + MO1-sfxn4 ZDB-PUB-131018-1; 1 more
- nipblb: (decreased amount) AB + MO3-nipblb ZDB-PUB-200424-6
- ccnb1 (cyclin B1): (decreased distribution) ccnb1<tu21/tu21> ZDB-PUB-190402-8
- fbxo5: (decreased amount) fbxo5<ti245/ti245> ZDB-PUB-090526-27; (increased size) fbxo5<hi2648Tg/hi2648Tg> ZDB-PUB-090828-20
- fer: (increased accumulation intermediate cell mass of mesoderm posterior region) AB + MO3-fer ZDB-PUB-171124-4
- wdr26b: (heme decreased amount) wdr26b<zju501/zju501> ZDB-PUB-200118-12; (decreased amount) wdr26b<zju501/zju501> ZDB-PUB-200118-12; (nucleus increased size) wdr26b<zju501/zju501> ZDB-PUB-200118-12
- rpl11: (decreased amount) rpl11<hi3820bTg/hi3820bTg> ZDB-PUB-171212-7; (increased size) WT + MO1-rpl11 ZDB-PUB-150626-6; (irregularly shaped) WT + MO1-rpl11 ZDB-PUB-150626-6; 4 more
- tal1 (T-cell acute lymphocytic leukemia 1): (decreased amount) WT + MO7-tal1 ZDB-PUB-070504-27; (immature) WT + MO7-tal1 ZDB-PUB-070504-27; (immature) WT + MO8-tal1 ZDB-PUB-070504-27; 1 more
- tspo: (hemoglobin complex decreased amount) WT + MO1-tspo ZDB-PUB-090914-19
- cbl: (decreased amount) cbl<rj32/rj32> (TU) ZDB-PUB-150625-8
- ddx41: (decreased amount) ddx41<sa14887/sa14887> ZDB-PUB-210326-7; (increased size) ddx41<sa14887/sa14887> ZDB-PUB-210326-7; (decreased amount) ddx41<sa14887/sa14887>; sd2Tg ZDB-PUB-210326-7; 1 more
- smox: (decreased amount) WT + MO1-smox ZDB-PUB-110524-32
- trnt1: (decreased amount) WT + MO1-trnt1 ZDB-PUB-151024-2
- csrnp1a: (decreased amount) AB/TU + MO1-csrnp1a ZDB-PUB-130125-16; (decreased amount) AB/TU + MO2-csrnp1a ZDB-PUB-130125-16
- shoc2: (decreased volume) shoc2<uky101/uky101> ZDB-PUB-181018-7; (shape) shoc2<uky101/uky101> ZDB-PUB-181018-7; (spherical) shoc2<uky101/uky101> ZDB-PUB-181018-7; 1 more
- rps9: (developmental maturation delayed phase) rps9<la491/la491>; cz3325Tg (AB) ZDB-PUB-191022-3; (developmental maturation delayed phase) rps9<la490/la490>; cz3325Tg (AB) ZDB-PUB-191022-3; (decreased amount) rps9<la490/la490>; cz3325Tg (AB) ZDB-PUB-191022-3; 1 more
- tnfrsf1b: (increased accumulation caudal artery) sd2Tg; y1Tg + MO2-tnfrsf1b ZDB-PUB-120909-5; (increased accumulation dorsal aorta) sd2Tg; y1Tg + MO2-tnfrsf1b ZDB-PUB-120909-5
- lrrc15: (decreased distribution) WT + MO1-lrrc15 ZDB-PUB-191220-3
- tp53: (immature) WT + MO4-tp53 ZDB-PUB-081022-9; (decreased amount) WT + MO15-tp53 ZDB-PUB-180828-1
- p2ry12: (increased distribution) p2ry12<sih3/sih3> (TU) ZDB-PUB-200620-14; (decreased distribution) p2ry12<sih3/sih3> (TU) ZDB-PUB-200620-14
- abcd4: (morphology) abcd4<wk1/wk1> ZDB-PUB-190523-2; (decreased amount) WT + MO1-abcd4 ZDB-PUB-190523-2; (morphology) WT + MO1-abcd4 ZDB-PUB-190523-2
- dre-mir-731: (decreased distribution) WT + MO1-dre-mir-731 ZDB-PUB-181127-30; (decreased amount) WT + MO1-dre-mir-731 ZDB-PUB-181127-30
- rpl27 (ribosomal protein L27): (decreased amount) WT + MO1-rpl27 ZDB-PUB-141127-4
- cisha: (increased amount) WT + MO2-cisha ZDB-PUB-140520-13
- lars1b: (decreased amount) lars1b<oi3/oi3> (AB) ZDB-PUB-210418-12
- abcb10: (decreased amount) cz3325Tg + MO1-abcb10 ZDB-PUB-170817-13; (decreased amount) cz3325Tg + MO2-abcb10 ZDB-PUB-170817-13; (hemoglobin complex decreased amount) cz3325Tg + MO2-abcb10 ZDB-PUB-170817-13; 1 more
- tfr1a: (hemoglobin complex absent) tfr1a<t25302/t25302> (TU) ZDB-PUB-041130-10; (low saturation) tfr1a<tp327/tp327> (TU) ZDB-PUB-041130-10; (hemoglobin complex absent) tfr1a<tp327/tp327> (TU) ZDB-PUB-041130-10; 20 more
- ago2: (hemoglobin complex decreased amount) ago2<ya100/ya100> ZDB-PUB-110701-1; (nucleus ratio nucleate erythrocyte cytoplasm) ago2<ya100/ya100> ZDB-PUB-110701-1
- tfa (transferrin-a): (hemoglobin complex decreased amount) tfa<tzit029/tzit029> ZDB-PUB-081203-35; (hemoglobin complex decreased amount) WT + MO1-tfa + MO2-tfa ZDB-PUB-081203-35; (hemoglobin complex decreased amount) WT + MO2-tfa ZDB-PUB-081203-35; 2 more
- kdm1a: (decreased amount) kdm1a<it627/it627> (AB) ZDB-PUB-151030-7
- klf6a: (decreased amount) WT + MO1-klf6a ZDB-PUB-150528-4
- nfe2 (nuclear factor, erythroid 2): (low saturation) nfe2<mi4002/mi4002> (AB/TL) ZDB-PUB-161008-6
- socs1a: (increased amount) socs1a<ihb33/ihb33> (AB) ZDB-PUB-150312-1; (morphology) WT + MO1-socs1a ZDB-PUB-110425-8
- nckap1l: (decreased amount) TU + MO2-nckap1l ZDB-PUB-200810-27; (decreased amount) TU + MO1-nckap1l ZDB-PUB-200810-27
- slc30a10: (increased amount) slc30a10<zju12/zju12>; cz3325Tg ZDB-PUB-170712-13
- gata1a: (increased distribution) TU + MO1-gata1a ZDB-PUB-200620-14; (absent) s843Tg; uto5Tg + MO1-gata1a ZDB-PUB-170126-1; (absent) gata1a<hg2/+>; gata1a<m651/+> ZDB-PUB-091023-68; 8 more
- paw: (decreased amount) paw<m416/m416> (AB) ZDB-PUB-970210-26; (spherical) paw<m416/m416> (AB) ZDB-PUB-970210-26; (immature) paw<m416/m416> (AB) ZDB-PUB-970210-26
- smad5: (decreased amount) WT + MO3-smad5 ZDB-PUB-070907-21; (decreased amount) smad5<dty40/dty40> ZDB-PUB-070907-21; (decreased amount) sd2Tg + MO3-smad5 ZDB-PUB-070907-21; 1 more
- dre-mir-451a: (immature) WT + MO2-dre-mir-451a ZDB-PUB-120209-12
- rasa3 (RAS p21 protein activator 3): (hemoglobin complex decreased amount) WT + MO1-rasa3 + MO2-rasa3 ZDB-PUB-120718-7; (hemoglobin complex decreased amount) WT + MO2-rasa3 ZDB-PUB-120718-7; (hemoglobin complex decreased amount) WT + MO1-rasa3 ZDB-PUB-120718-7
- rps15a: (decreased amount) WT + MO2-rps15a ZDB-PUB-180807-13
- hmgcs1: (decreased amount) hmgcs1<vu57/vu57> ZDB-PUB-190418-4
- zmiz1a: (immature) zmiz1a<una4/una4> ZDB-PUB-210829-11; (nucleus increased size) zmiz1a<una4/una4> ZDB-PUB-210829-11
- usb1: (decreased amount) s843Tg; sd2Tg + MO3-usb1 ZDB-PUB-151103-3; (decreased amount) AB + MO3-usb1 ZDB-PUB-151103-3; (decreased amount) AB + MO4-usb1 ZDB-PUB-151103-3
- slc11a2: (decreased amount) slc11a2<te216/te216> ZDB-PUB-970210-27; (decreased amount) slc11a2<te216/te216> ZDB-PUB-170513-3; (low saturation) slc11a2<te216/te216> ZDB-PUB-970210-27
- ism1: (decreased amount) sd2Tg + MO3-ism1 ZDB-PUB-180515-11
- akap10: (decreased amount) cz3325Tg + MO1-akap10 ZDB-PUB-170531-15; (hemoglobin complex decreased amount) AB + MO3-akap10 ZDB-PUB-170531-15; (decreased amount) cz3325Tg + MO3-akap10 ZDB-PUB-170531-15; 1 more
- clb: (colorless) clb<m525/m525> (AB) ZDB-PUB-970210-26; (shape) clb<m525/m525> (AB) ZDB-PUB-970210-26
- ltv1: (decreased amount) ltv1<swu54/swu54> (TU) ZDB-PUB-211026-10
- tmem14ca: (decreased amount) WT + MO1-tmem14ca ZDB-PUB-090807-19; (hemoglobin complex composition) WT + MO1-tmem14ca ZDB-PUB-090807-19
- meis1b: (decreased amount) WT + MO1-meis1b ZDB-PUB-101108-31
- sec23b: (immature) WT + MO1-sec23b + MO2-sec23b ZDB-PUB-090706-6
- rps29: (hemoglobin complex decreased amount) rps29<hi2903Tg/hi2903Tg> ZDB-PUB-140516-3; (decreased amount) AB + MO1-rps29 ZDB-PUB-061229-22
- fanca: (decreased amount) fanca<hg41/hg41> (NHGRI-1) ZDB-PUB-220107-15; (decreased ratio blood plasma) fanca<hg41/hg41> (NHGRI-1) ZDB-PUB-220107-15
- mecom: (decreased amount) TU + MO5-mecom + MO6-mecom ZDB-PUB-160918-1
- glrx5: (decreased amount) glrx5<t22802/t22802> ZDB-PUB-050825-2; (low saturation) glrx5<t22802/t22802> ZDB-PUB-050825-2
- dlst: (decreased amount) dlst<hi1903cTg/hi1903cTg>; zdf8Tg ZDB-PUB-160216-7
- hemgn: (decreased amount) hemgn<nuz4/nuz4> ZDB-PUB-180814-1; (decreased amount) hemgn<nuz2/+> ZDB-PUB-180814-1; (decreased amount) hemgn<nuz4/+> ZDB-PUB-180814-1; 2 more
- bif1.1: (decreased amount) AB + MO1-bif1.1 ZDB-PUB-190308-4
- epg5: (aggregated) epg5<ia31/ia31> ZDB-PUB-190227-20
- clocka: (decreased amount) AB + MO1-clocka ZDB-PUB-170709-3
- apex1: (decreased amount) WT + MO1-apex1 + MO2-apex1 + MO3-apex1 ZDB-PUB-060921-7
- ufm1: (chromosome, telomeric region decreased length) cz3325Tg + CRISPR1-ufm1 ZDB-PUB-220303-31
- aco1: (hemoglobin complex decreased amount) WT + MO1-aco1 ZDB-PUB-130502-15
- rps14: (decreased amount) rps14<zf3737/+> ZDB-PUB-210826-4; (decreased amount) AB + MO1-rps14 ZDB-PUB-210826-4; (decreased amount) AB + MO1-rps14 ZDB-PUB-120705-9
- bco2l: (decreased amount) AB/TL + MO1-bco2l ZDB-PUB-120706-25; (apoptotic) AB/TL + MO1-bco2l ZDB-PUB-120706-25
- eng: (hemoglobin decreased amount) eng<ump11/ump11>; ko05Tg; la116Tg (AB) ZDB-PUB-230602-39
- slc4a1a: (decreased amount) slc4a1a<tr265/tr265> ZDB-PUB-090814-13; (hemoglobin complex decreased amount) slc4a1a<tr265/tr265> ZDB-PUB-090814-13; (decreased amount) slc4a1a<tr265/tr265> ZDB-PUB-970210-27; 3 more
- cul4b: (decreased amount) cul4b<zf3204/zf3204> ZDB-PUB-190519-3
- vegfab: (position) y1Tg + MO1-vegfab ZDB-PUB-070820-9; (mislocalised) y1Tg + MO2-vegfab ZDB-PUB-070820-9; (mislocalised) y1Tg + MO1-vegfab ZDB-PUB-070820-9; 1 more
- rnf213a: (decreased fluid flow) rnf213a<zf1060/zf1060>; sd2Tg; zf531Tg ZDB-PUB-160430-9
- alas2: (decreased amount) alas2<tb223/tb223> ZDB-PUB-150511-1; (lacks all parts of type nucleate erythrocyte hemoglobin complex) WT + MO2-alas2 ZDB-PUB-110128-12; (decreased amount) alas2<tb223/tb223> ZDB-PUB-970210-27; 3 more
- slc48a1b: (decreased amount) WT + MO2-slc48a1b ZDB-PUB-080422-6
- smad1: (increased amount) sd2Tg + MO1-smad1 ZDB-PUB-070907-21
- epoa (erythropoietin a): (decreased amount) li1Tg + CRISPR1-epoa ZDB-PUB-171206-3; (hemoglobin complex decreased amount) WT + MO1-epoa ZDB-PUB-070827-6; (cell division decreased occurrence) epoa<szy8/szy8> ZDB-PUB-240308-1; 3 more
- adtrp1: (hemoglobin complex decreased amount) WT + MO1-adtrp1 ZDB-PUB-170908-11
- vgll4b: (decreased amount) vgll4b<zf3437/zf3437>; sd2Tg ZDB-PUB-190921-4; (circular) vgll4b<zf3437/zf3437> ZDB-PUB-190921-4; (immature) vgll4b<zf3437/zf3437> ZDB-PUB-190921-4; 4 more
- ddx18: (decreased amount) ddx18<hi1727Tg/hi1727Tg> ZDB-PUB-110613-24
- lmo2: (decreased amount) sd2Tg; y1Tg + MO1-lmo2 + MO2-lmo2 ZDB-PUB-130110-15; (absent) lmo2<vu270/vu270> (AB) ZDB-PUB-120724-24; (absent) lmo2<vu270/vu270>; s843Tg ZDB-PUB-120724-24
- ddx21: (decreased amount) WT + MO1-ddx21 ZDB-PUB-180523-8
- adam8a: (increased accumulation ventral wall of dorsal aorta) WT + MO2-adam8a ZDB-PUB-100719-21; (increased accumulation ventral wall of dorsal aorta) WT + MO1-adam8a ZDB-PUB-100719-21
- sat1b (spermidine/spermine N1-acetyltransferase 1b): (hemoglobin decreased amount) WT + MO3-sat1b ZDB-PUB-250310-2; (decreased distribution) WT + MO3-sat1b ZDB-PUB-250310-2
- myb: (increased amount) AB + MO3-myb ZDB-PUB-101122-12; (absent) myb<t25127/t25127> ZDB-PUB-100910-45
- aggf1: (decreased amount) AB + MO1-aggf1 ZDB-PUB-140113-10
- gna13b: (decreased amount) WT + MO2-gna13b ZDB-PUB-101201-39; (decreased amount) WT + MO3-gna13b ZDB-PUB-101201-39
- smarcal1: (decreased amount) AB + MO1-smarcal1 ZDB-PUB-100105-21
- spi2 (Spi-2 proto-oncogene): (decreased amount) spi2<hkz58/hkz58> ZDB-PUB-221001-3
- s1pr1: (increased accumulation blood island) sd2Tg + MO2-s1pr1 ZDB-PUB-121220-12
- stn1: (decreased amount) AB + MO1-stn1 ZDB-PUB-160721-4; (decreased amount) AB + MO2-stn1 ZDB-PUB-160721-4
- rpl36a: (decreased amount) AB + MO1-rpl36a ZDB-PUB-061229-22
- npc1: (decreased amount) sd2Tg + MO1-npc1 ZDB-PUB-121005-16
- rps19: (apoptotic) WT + MO1-rps19 ZDB-PUB-110119-17; (decreased amount) sd2Tg + MO1-rps19 ZDB-PUB-140808-9; (hemoglobin complex decreased amount) AB + MO1-rps19 ZDB-PUB-140808-9; 9 more
- bdh2: (hemoglobin complex decreased amount) WT + MO2-bdh2 ZDB-PUB-100621-25; (increased amount) WT + MO1-bdh2 ZDB-PUB-160302-7; (hemoglobin biosynthetic process decreased occurrence) WT + MO1-bdh2 ZDB-PUB-160302-7; 1 more
- dre-mir-143-1: (accumulation ball) WT + MO1-dre-mir-143-1 ZDB-PUB-101011-3
- rad21a: (increased accumulation heart) sd2Tg; zp5Tg + MO2-rad21a ZDB-PUB-151001-6
- apela: (increased accumulation blood island) apela<zf438/zf438> ZDB-PUB-140106-3; (increased accumulation blood island) apela<zf439/zf439> ZDB-PUB-140106-3; (increased accumulation blood island) apela<zf440/zf440> ZDB-PUB-140106-3
- trim33 (tripartite motif containing 33): (basophilic) trim33<tb222b/tb222b> ZDB-PUB-970210-27; (decreased amount) trim33<tb222b/tb222b> ZDB-PUB-970210-27; (increased size) trim33<tb222b/tb222b> ZDB-PUB-970210-27; 9 more
- gre: (decreased pigmentation) gre<tr219/tr219> ZDB-PUB-970210-27; (low saturation) gre<tr219/tr219> ZDB-PUB-970210-27
- gja1b: (decreased amount) WT + MO5-gja1b ZDB-PUB-091221-32; (decreased amount) rj6Tg + MO5-gja1b ZDB-PUB-091221-32
- cab: (decreased amount) cab<tl236/tl236> ZDB-PUB-970210-27
- kmt2a: (absent) WT + MO1-kmt2a ZDB-PUB-110803-6; (absent) WT + MO2-kmt2a ZDB-PUB-110803-6; (absent) WT + MO3-kmt2a ZDB-PUB-110803-6
- jam3b (junctional adhesion molecule 3b): (decreased distribution) jam3b<sa37/sa37> ZDB-PUB-191220-3
- tfec: (decreased amount) tfec<ug103/ug103> ZDB-PUB-160713-4
- arhgef7b: (accumulation brain) arhgef7b<f40a/f40a> ZDB-PUB-170206-16; (accumulation brain) arhgef7b<f40a/f40a>; s843Tg; sd2Tg ZDB-PUB-170206-16
- klf17: (nucleus immature) WT + MO2-klf17 ZDB-PUB-070827-15; (hemoglobin complex absent) WT + MO2-klf17 ZDB-PUB-070827-15
- dnmt3bb.1 (DNA methyltransferase 3 beta, tandem duplicate b.1): (decreased amount) dnmt3bb.1<y258/y258> ZDB-PUB-160128-4; (malformed) dnmt3bb.1<y258/y258> ZDB-PUB-160128-4
- cald1b: (fluid flow rate) WT + MO1-cald1b ZDB-PUB-081105-18; (decreased amount) WT + MO1-cald1b ZDB-PUB-081105-18; (aggregated) WT + MO1-cald1b ZDB-PUB-081105-18
- c1ql4l: (hemoglobin complex decreased amount) WT + MO1-c1ql4l ZDB-PUB-080610-2
- cbfa2t3: (decreased amount) WT + MO1-cbfa2t3 ZDB-PUB-061205-1
- stra6: (position) AB/TL + MO2-stra6 ZDB-PUB-080309-28
- rps24: (hemoglobin decreased amount) WT + MO2-rps24 ZDB-PUB-250310-2; (decreased amount) AB + MO1-rps24 ZDB-PUB-140906-5; (decreased distribution) WT + MO2-rps24 ZDB-PUB-250310-2
- rps3: (decreased amount) WT + MO1-rps3 + MO4-tp53 ZDB-PUB-140317-34
- stat1b: (increased amount) AB/TU + MO1-stat1b ZDB-PUB-110920-26
- rps7: (autophagy increased occurrence) rps7<hi1034bTg/hi1034bTg> ZDB-PUB-140531-7; (has extra parts of type nucleate erythrocyte autophagosome) rps7<hi1034bTg/hi1034bTg> ZDB-PUB-140531-7; (decreased amount) rps7<hi1034bTg/hi1034bTg> ZDB-PUB-150702-3; 1 more
- piezo1: (increased volume) zf73Tg + MO2-piezo1 ZDB-PUB-130805-16; (decreased amount) la2Tg + MO2-piezo1 ZDB-PUB-130805-16; (deformed) WT + MO2-piezo1 ZDB-PUB-130805-16; 7 more
- slc25a39: (hemoglobin complex composition) WT + MO1-slc25a39 ZDB-PUB-090807-19; (decreased amount) WT + MO1-slc25a39 ZDB-PUB-090807-19
- naca: (decreased amount) naca<t30953/t30953> ZDB-PUB-150929-13
- hif1al (hypoxia inducible factor 1 subunit alpha, like): (decreased amount) hif1al<ihb20180621/ihb20180621> ZDB-PUB-201011-9; (decreased amount) hif1al<ihb20180620/ihb20180620> ZDB-PUB-201011-9
- erbb4a: (decreased amount) cz3325Tg + MO2-erbb4a ZDB-PUB-191108-36; (decreased amount) cz3325Tg + MO1-erbb4a ZDB-PUB-191108-36
- gon4lb: (immature) gon4lb<sq3/sq3> ZDB-PUB-070330-17; (hypoplastic) gon4lb<sq3/sq3> ZDB-PUB-070330-17
- klf3: (decreased amount) WT + MO1-klf3 ZDB-PUB-150528-4
- iba57: (decreased amount) WT + MO1-iba57 ZDB-PUB-090807-19; (hemoglobin complex composition) WT + MO1-iba57 ZDB-PUB-090807-19
- csnk2b (casein kinase 2, beta polypeptide): (hemoglobin decreased amount) WT + MO1-csnk2b ZDB-PUB-230407-46
- rps27.1 (ribosomal protein S27, isoform 1): (decreased amount) WT + MO1-rps27.1 ZDB-PUB-141127-4
- rplp1: (decreased amount) WT + MO1-rplp1 + MO4-tp53 ZDB-PUB-140317-34
- dpy30: (decreased amount) AB + MO2-dpy30 ZDB-PUB-140821-4; (decreased amount) AB + MO1-dpy30 ZDB-PUB-140821-4
- dre-mir-462: (decreased amount) WT + MO1-dre-mir-462 ZDB-PUB-181127-30; (decreased distribution) WT + MO1-dre-mir-462 ZDB-PUB-181127-30

Identifier: ZFA:0009256
Synonyms: RBC; red blood cell
Parent terms: is a blood cell
